Gene set: ZNF56
Species: Homo sapiens
Database: Enrichr library Enrichr Submissions TF-Gene Coocurrence
Set type: genes that most often occur with a transcription factor in gene lists submitted by users
Resource: http://amp.pharm.mssm.edu/Enrichr

Genes (299):
CISH, ALYREF, TCF25, IGFBPL1, BORCS5, CDH19, ZNF141, SPEG, PCSK7, FZD7, ZNF436, ZNF506, DST, COL5A2, DMD, WNT7B, SETMAR, SLC26A10P, ASXL3, PSMD5, MME, AHCTF1, YTHDC1, TGM2, CBX5,
ZNF479, SCARB1, LOH12CR2, BAG2, EXOSC7, YBX1, ZNF675, ADRA2C, SLFN5, PAPOLA, CCT8, AP3S1, ZNF85, CHRM3, ZNF429, DOT1L, ARID5B, RPL23, DKK2, ACTR2, RGS12, USP38, KCNH4, BCLAF1, YARS1,
ZNF550, STX6, IGFBP2, ZNF492, RYR2, ZNF844, RBM28, HOXA7, ZNF736, NEBL, NUCKS1, ZNF254, NAV3, ZNF107, LRRN4, NEB, BCAT1, WASHC2EP, DPYSL5, ZDHHC18, ADAD2, ZNF826P, DPP6, PPP1CB, CDHR1,
ZNF763, TOLLIP, CSNK1G2, GEMIN8P4, ZNF808, NKX21, CCDC32, SPTLC1, PPP1R9B, NUFIP2, PMEPA1, C1orf21, THNSL2, KRTDAP, RCAN1, RPS6KA5, SYCP2L, ZNF440, HLADRB3, MKI67, CLDN16, VTI1A, TRAF3, BEX4, PLK2,
DDX24, OR6N1, ZNF234, ATXN1, MFSD6, RBM25, COL25A1, ZNF430, RAX2, ZNF728, MFAP3, CLDN12, ACSS2, ZXDC, HEATR1, ZNF616, SLURP1, ZNF99, LMTK3, ZNF77, WDR75, KCTD5, CDC42BPA, CENPM, LEMD3,
CCDC57, JPH3, ZNF487, MFSD1, ZNF318, RWDD3, LAS1L, ZNF471, RNF43, TMEM131, HMGN1, THTPA, TMEM167A, KLHDC7B, DUSP23, ZNF92, ANKRD11, ZNF708, RXRG, FRMD8, RABL3, ZNF43, CDCP1, ZNF609, GPR18,
RAB1A, ODR4, ZNF222, ZNF300, SCG3, STK11IP, ZNF682, SGCD, GPX8, YIPF7, FNIP1, TRAF7, ZNF772, ZNF91, FZD10, IPPK, SON, AKR1B10, PACS1, ZNF396, PEX19, COXFA4L2, ZNF66, SRP9, ZNF714,
STOX2, ARHGAP42, ZNF75A, JUP, SREBF2, C14orf119, VPS26A, KRT1, DAB2IP, MED8, CSPP1, PTP4A3, ZNF595, GTPBP4, PPP1R16B, ZNF354B, FKBP8, EHMT2, JUND, COX20, PRG2, TNFRSF1A, CCSER1, KDELR2, ZNF730,
AKR1C1, KRTAP32, HLTF, HEXIM1, SERBP1, PCNT, RBM39, GATAD2A, LARGE1, TENM2, RAB5A, NEIL3, PRR7, ZNF117, NT5C3B, ZFP37, IMPA1, TNR, NABP1, EFCAB6, GMFB, ZNF154, LRTM2, DUSP8, NUB1,
INSM1, SLC2A3, HSD17B12, CHIC2, ZNF285, ZNF273, DRC11, ZNF257, OR6K2, ARC, TASOR2, FPR2, STK31, ZNF100, GPR174, SP100, ZNF716, GXYLT2, LAX1, KPNA3, STAT1, ZC3H11A, CNPY3, ZNF548, CALCA,
DDX49, DNAJB4, AFF3, SKA1, ZNF737, ZNF493, ZSCAN31, LIG4, ARNT2, ING5, NONO, MYBBP1A, CKAP2, SMAD6, ARFGEF3, MARK4, DDX27, ZNF354A, ZNF732, UPP2, ZFP90, ZNF813, GPHRB, SLC25A23, MGAM,
SPTBN2, CNOT4, FGF13, RALA, FOXP1, TMEM266, GGT7, ZNF738, EWSR1, ZNF624, ADAMTS4, HNRNPU, ZNF175, TMEM131L, MAL2, ZNF84, ZNF845, ZNF681, CUL1, GAS7, ZNF266, VMA22, ZNF626, ZSWIM5
